Disease: immunodysregulation with variable immunodeficiency and autoimmunity
Species: Xenopus laevis
Database: Alliance of Genome Resources disease annotations
Description: An immune system disease characterized by variable manifestations ranging from immunodeficiency, including recurrent respiratory infections and chronic fungal or viral infections often associated with lymphopenia and hypogammaglobulinemia, to features of a primary immune regulatory disorder, including autoimmunity, autoinflammation, lymphoproliferation, systemic lupus erythematosus, and EBV-associated hemophagocytic lymphohistiocytosis, that has material basis in putative loss-of-function mutation in the IKZF2 gene on chromosome 2q34.
Identifier: DOID:0070797
Synonyms: IMDIA; immunodysregulation with variable immunodeficiency and autoimmunity
Parent terms: is a autosomal dominant disease; is a autosomal recessive disease; is a immune system disease
Evidence codes: IEA electronic annotation

Associated genes (2):
- ikzf2.S (IKAROS family zinc finger 2 S homeolog): implicated via orthology, IEA based on IKZF2 (Hsa)
- ikzf2.L (IKAROS family zinc finger 2 L homeolog): implicated via orthology, IEA based on IKZF2 (Hsa)
